Gene list: outer CP in rostral cingulate cortex
Species: Homo sapiens
Database: Harmonizome dataset Allen Brain Atlas Prenatal Human Brain Tissue Gene Expression Profiles
Set type: tissue
Association: gene-tissue associations by differential expression of gene across tissues
Measurement: gene expression by microarray

High expression (1115):
KRT34, MSMO1, SRM, NTF3, PPP3CC, KCNK2, TUBA1C, TBX22, KRT33A, RNF182, TRPC5, FDFT1, KRT31, PBX1, AGFG1, POLR3D, EIF2AK1, TMEM62, PTPN9, KRT33B, SREBF2, CCDC77, LINC01003, KHDRBS2, EXOC2,
OR10G3, SPRR2A, GHRH, EXOC6, TRIM46, FAM234A, NAPRT, DPP3, OR8K5, BPHL, INSIG1, MOK, AGAP2-AS1, MYL9, CCT2, TRAP1, PPME1, ADAMTS17, RUSC1, NFKBIE, NRBP1, HSD17B7, ACAT2, YARS1, METTL16,
ELOVL6, SIRAL1, BTN3A1, ATP1A3, CAP1, LOC494141, LGALS8-AS1, SH3GL2, ABTB1, ADISSP, GAREM1, KCNC4, PI4KB, OR5M8, CCM2, DHCR24, PCSK6, SPACA7, LSS, MRPS27, IFFO1, WNT11, GDI2, AKAP4, MVD,
CLN3, FDPS, SLC75A1, TOR3A, ITPA, GRAP2, USP31, IDH1, ZNF589, RBFA, EIF4A1P6, TMUB2, LHFPL2, RAB29, TK2, ARPC5, LSG1, AFF3, EBNA1BP2, CCKBR, TSTD2, KCTD7, UBE2Q1, DPYSL2, NMNAT2,
DHCR7, DENND6B, PYHIN1, NDP, FAM106A, ANAPC5, C11orf71, ABCF2, ZMAT2, MPP3, YRDC, TUBB, MIR137HG, MPV17L2, NRBP2, BRD4, SMPD3, ASNS, CCDC120, SPRR2E, PPP2R2B, COTL1, VAC14, CAPNS1, C1GALT1,
SPRR2D, CAPNS2, RNF144A, SEH1L, RTL4, STK32B, FAM114A2, SC5D, KIF3C, G3BP2, SCYL2, TRIB3, CSRP2, ZNF213, OGFOD1, TNFRSF21, GUCY2C, IL7, ZFP69, CDC42SE1, ATP1A1, TMEM43, CCT4, NADSYN1, STRADB,
DPYSL3, TAL2, IL27RA, SSTR5, MTCH2, PREP, LYSMD2, RAD51D, METAP1, DHRS12, ANO4, RALGDS, DLG3, CDAN1, CELF1, SSTR2, GNAQ, RMC1, CCL27, AGPAT4, LIPE, ADD2, RASSF2, TBCCD1, SNUPN,
EXOSC10, EWSR1, TANGO2, NIPSNAP1, ESYT2, CCT7, C8orf82, SLC20A1, CHFR, APOBEC3H, ATP13A3, LRRC27, AP1G1, MRRF, PRXL2A, DHRS1, KDM4C, PRMT2, ALAD, KEAP1, CCBE1, EIF2S2, LEUTX, PLK3, OSBPL2,
FLVCR1, TUBA1A, SOX12, PIP4K2A, PLPP4, C1orf50, NADK, PMPCB, SPRR2C, PCYT2, MVK, CYTH2, GCNT1, ARHGEF9, HEATR3, PEMT, HMGCR, SEMA6C, PSMD9, KRTAP3-2, RABEPK, UBE2L6, ZNF512, EMD, ARFIP2,
OVCH1, MLST8, MYH10, SOCS2, NEO1, CARS2, GLRX, RAPGEFL1, LOC643923, TADA2B, OR8B3, TTLL1, TTC4, AP1M1, RAB4B, TRIO, SLC7A6, TMEM185A, NOB1, WDR20, HBEGF, AP4B1, DCTPP1, UBE2E3, KLHL15,
DELEC1, PGD, GSDME, CCDC32, LPL, ZFAND2B, TTI1, POLR3E, BCL7B, TCF25, BRI3BP, VIPAS39, QTRT1, BECN1, EPS8, SLC52A2, CSRNP2, WDR45, NSDHL, MICU1, HEXD, HECTD1, PSMD13, UQCRC2, TUBA3E,
SEPTIN3, TNPO3, BLOC1S3, NDEL1, SHB, EOLA1, ZFP82, LSM14B, NKPD1, NTRK3, XXYLT1, FAHD1, GSS, GDF1, KLF7, UST, PIP4K2B, AGK, DIAPH1, CPNE1, KCTD11, SMAD2, LRP12, MC5R, DDX49,
POU6F1, CARS1, LOC645181, PARP2, LOC338620, SCD, SLC61A1, CCDC51, PLPP1, RNASEH1, BYSL, RPL7L1, PAFAH1B3, MTX1, ACTR3B, UIMC1, MRM1, SWT1, MARCKSL1, UPF3A, ACTR3BP2, POLD2, GMPPA, FASTKD4, BID,
ELMO2, C12orf43, UTP14A, TKT, PRPSAP1, INTS4, MPG, SOS1, DLG2, PNMA1, TBC1D14, HDAC9, SCD5, ICA1L, ZFP64, KPTN, EIF4A1, HSFX1, SSBP2, EIF2B2, TMEM240, VPS16, ATP1A4, SHC3, ARL2BP,
FAM78B, CPPED1, PCDHB15, TMEM150C, AZIN2, FEZ2, RMND5B, CAPN1, NELFB, HSD17B7P2, CCT5, CSNK2A3, JPT1, SNAI2, SOWAHC, GNB1, DAP3, RABGGTA, GTPBP4, VARS1, WDR48, ZNF81, GRK6, BCL2L1, FASTKD1,
CPNE8, MAPKAPK5, TRIM36, NRL, GART, TRPC4AP, B4GALT5, PPP1R8, SCFD2, HMGCS1, DRAXIN, DDX56, CREB3, CPO, PWP1, ATF4, SMS, MOB2, NUP88, FER, R3HDM1, NSMF, ARPC3, TUBAP2, ACTR1A,
ACTL6B, ARRDC1, TMEM50A, SPOCK1, SCN5A, UBE2D1, PIP5K1A, CCDC169, TSG101, GPM6A, VPS39, MPZL1, AADAT, GRAMD1A, MB21D2, MSRA, SYT4, ODC1, NT5C2, IPO4, VPS26B, TUBB4A, RAB40C, EPHA6, TFB1M,
DLGAP2, CALM1, XPO6, SLC25A3, DNAJC2, RRAGD, CYB5B, MEF2C, SHC4, EML1, HDHD5, LINC01102, EDC3, PCDHB10, DUSP4, EIF2B5, DBT, DPH2, ARL6, CHST12, DPYD, L3MBTL3, SRRD, NYAP1, PRAME,
KICS2, MYO5B, RAB33A, NUTM1, DYRK2, GRP, HSP90AA1, B4GALNT1, NEDD9, TMEM250, METRNL, GMPPB, PSMD2, RCC1, TOP2B, PCYOX1, TAS2R43, PAOX, DAZAP2, ADAT2, LRRC45, PSMG2, SLC38A1, CHN2, WDR46,
MASP1, TRIM27, PPP1R21, IQCJ, AHCY, PIP4P1, TBK1, ARSK, TOMM34, SERPINA4, SAMD8, DHX37, MAPK12, GNB2, SERPINB9P1, NARS1, CRYGS, PRPSAP2, PRR27, GNAI1, MIF4GD, EXOC3, SOHLH2, RNPEP, INTS10,
CBX3, MMP11, MORN3, ELMOD1, FAM120B, NF2, PREB, ECD, TIGD7, WDR82, GPATCH1, PTPN2, ZFP28, HSD11B1, PSMD3, KLHL22, INSR, EIF2B4, PTDSS1, ELAVL3, CRCP, MTNAP1, POLR3GL, BZW2, KIAA1549L,
NOP16, FNIP2, LPAR2, KRTAP5-7, ZSWIM6, SCNN1G, STX4, TMCO6, CWF19L1, REPS1, DYM, TWF2, OXSM, RTL6, MRPL24, HTRA2, POGK, HTATIP2, EFNA2, ZYG11B, GSPT2, ATP2A1, PSMB4, NUP42, SDHAF1,
PRMT1, RFX3, SIRT7, UBE2E2, SLC25A1, PDAP1, RASGEF1C, DPP6, CLDN17, ITPR1, AP2B1, KBTBD4, MYL12B, SLC35F2, SLC25A51P1, AUTS2, STXBP5, KLF8, ATP1B1, ACOX3, FERMT2, KLF6, ARHGEF3, HPS1, EBP,
ST3GAL3, CFAP97D1, GDI1, JAG2, ZNF436, ZDHHC13, LRRC8D, RNF24, RAB11FIP3, GRPEL1, NSUN2, ADAMTSL3, FLRT2, PCDHB13, ARMC7, DOP1B, KDM4B, BAGE3, JOSD1, TRARG1, SLC39A1, USP25, RDH11, NDRG3, TRIM3,
PPP1R18, AKR1C1, ERCC3, SRGAP2, RP1L1, VSTM2L, RARS1, KIFAP3, HS6ST3, SRR, TMOD2, DBNL, SPNS1, ZNF597, ATXN7L1, NAA40, RRP9, KAT5, ZAR1, ENTR1, AMER2, PARD6G, RNF41, PDXDC1, FAM32A,
KIFC3, CXCR3, FRMD4B, RPAIN, ISG20L2, GPR161, BRMS1, RAPGEF2, PNO1, NR1I2, SPAG7, IPO7, ARPC4, PORCN, LNPK, KAT14, HSPA8, PDXP, PDCD2, PARN, QNG1, SRD5A3, ZNF593, RANBP3, NICN1,
CENPT, RNF32-DT, PSMC1P4, PFKL, ZNF174, VEZT, WWC1, PES1, DCAF11, STAU1, SHTN1, CTTN, SAT2, NT5M, TEX10, INTS11, PGBD4, AIMP2, INPP1, KDM4A, HARBI1, INTS12, FAM90A1, PSMC1P9, LOC90784,
TBCK, LOC728739, CRK, HCN3, RAB7A, LDB2, PPIA, UXS1, TDRKH, DNAJB5, DNM1L, MPND, KLHDC3, MS4A8, FBXO4, SMPD5, FTSJ1, SLC35F6, PPP5C, VDAC2, GNL3, GALNS, TKFC, DCAF4, IMPDH1,
CRMP1, FABP12, HPS6, UBE2R2, PTPRO, SLC25A19, DNAL4, SEC22C, TNIK, VPS37A, SENP3, TPD52, HNRNPAB, MCRS1, PISD, RNPS1, FAM174C, AKR1C3, NOP2, LDAF1, CDIPT, PDHA1, SLC16A7, ACACA, HNRNPLL,
GALE, ZNF706, TMC1, SLC25A27, BTBD10, CTCF, ST7-AS1, GPR85, PRB1, ETV5, NFIX, DCTN3, LGSN, STXBP1, QSOX1, LINC01098, EXTL3, LOXHD1, SQLE, CDK5RAP1, RASL10A, NTMT2, EIF4A1P4, AP5Z1, RELA,
TUBB2B, ADAT1, NUP58, CORO1A, POU3F1, LOC100288315, AUP1, ACTR3, DOCK9, BST1, MKNK2, EMID1, ZNF609, SNX15, MATCAP1, FANCE, MTERF1, CD2BP2, FIZ1, PSMA7, AIM2, SEPTIN5, ANK2, AKR1B1, LOC440434,
ENDOV, TTC27, KHK, ENOX1, EXOSC6, E2F3, KMT5A, RHNO1, OR4D2, APP, MBD1, SETMAR, NUDT14, PICALM, ANKMY2, TSEN15, OGG1, CATSPER2, CSTPP1, ADRA2A, B3GNT2, BLVRA, TRPC1, SLC19A4P, EEF2,
ALDH1B1, RIC8A, NUDT3, STXBP4, SMPD1, KLF11, NCAM1-AS1, SPIRE1, GNPAT, FRMD8, CSNK1E, XKR8, HIRA, PTK2B, ZNF182, CCNQ, CACNB3, VPS4A, HIP1R, IDO2, ACP4, LONRF1, MYO5BP2, SMARCB1, PMPCA,
TMEM38B, PYCR1, UTP6, ZFYVE1, MLLT6, PRSS23, GALNT3, MCUR1, PCDHB9, LOXL3, ACAT1, KCNQ3, CHKB, FADS2, MLLT11, SYDE2, WWTR1-AS1, TGFBRAP1, PABPC1, STEAP4, ZNF57, SCYL1, CTU2, MTMR14, TRAFD1,
EHMT2, GPR12, ZNF41, ST7, KREMEN1, CEP15, ARL10, SNAPC2, PPID, UBQLN4, AKR1A1, CASTOR3P, PEPD, SH3BP2, NCOA4, CIAPIN1, PGS1, DUS2, MACF1, ACLY, ERI3, BCAS3, RIC1, TAF1L, TUBB3,
TRUB2, CORO1B, TPM3, LYPLA2P1, TSC22D1, COMMD7, CRACD, STUM, G6PD, COPE, LRRTM2, NDUFAF2, TAPT1, NKAIN2, MORC2-AS1, WWP2, ARFGAP1, LINC02873, CCDC13, ANKRD13D, EP400, DDX21, ATOSB, SNRK, TUBGCP2,
NLN, LPCAT3, NARF, CAMLG, PPA1, CYB5R5, ZNF250, SHISA9, PUS1, OTOR, NTHL1, KCTD10, SIN3B, CNOT9, CHMP4A, LAGE3, ZC2HC1A, FUBP1, TADA2A, ATE1, FN3K, CDC5L, STARD3, SLC17A5, PML,
LOC728327, CHCHD4, KDM2B, SLFN12L, TPM3P9, PTCD1, LINC00938, KCNQ5, IWS1, LOC729164, IGSF3, NEIL1, LDLR, OR1L4, UCK2, WASF1, PLSCR3, ANKRD34A, LOC554174, OR2T34, TRAPPC3, HAUS7, NDUFS2, TMEM203, CEP170,
LOC100289026, CTNNBL1, DNMT1, NEU1, RAB10, TRAPPC4, CD96, EXD2, AP4E1, BLTP2, MTMR1, SLCO4A1, JHY, ZNF428, CCT6A, PHF20, COPA, MCM3AP-AS1, UBA1, MIIP, CAPRIN1, TMEM150A, IGFBP2, MTFR1, RBP3,
DNASE1L1, TOP3B, EPRS1, RNF123, QDPR, CCDC112, DGAT1, UBE2K, CHMP7, SUSD1, IGSF8, EXO5, CD8A, B4GALT7, ZNF300, ATIC, TIPARP, IL24, STIP1, ZFYVE19, CSNK1A1L, LYZL1, WDSUB1, BBS7, WRAP53,
ALAS1, FZD4, ERICH1, CLIC3, ANKRD27, OR6T1, PUM3, PPEF1, KIF2A, ANO3, ZNF558, PHF23, CAP2, GPS1, SNRPB2, NUBP2, U2AF2, CAMKK2, MACO1, SGSM3, PRM1, LOC393078, LIG3, PPP2R1A, ULBP2,
MYH8, BRME1, MALT1, PSMD5, ZFTRAF1, CCDC140, TMEM44, NTMT1, ZNF665, ZER1, ATP6V1E1, SEMA4A, CTPS1, SMYD5, SLA, SI, BHLHE22, WDR74, FAM219B, LORICRIN, ATMIN, PIGX, CPTP, PRORP, AP5B1,
TTC31, RHBDD1, CCT3, KIAA0408, LETR1, AKAP10, LRRFIP2, AMMECR1L, MYCN, UBQLN1, HOOK3, CSK, STARD7, UTP25, FAM90A12, LDHB, SLC66A2, BTNL9, USP32P1, SLC1A1, IZUMO1R, ADAM22, TECTA, UVRAG, SEC14L1,
ATG4A, MIEN1, HARS1, SLC9B2, SH3BP5L, TACC2, ZNF513, CCDC157, ZSCAN22, NRDC, ATP13A5, ZNFX1, EVI5L, RNF34, GRM7, JMJD1C-AS1, GARS1, ZMYND19, SUN2, LOC100129321, MAPK14, PFAS, FAM149A, WAC-AS1, VMA12,
COCH, NHP2, RBM4B, ZNF549, ASB6, RGPD8, SPATS2, POU2AF2, CBX3P2, SATB2, GTF3C5, CACNG6, ADO, CDC37, POF1B

Low expression (483):
PWWP3B LHFPL6 ANKRD20A13P ADD3 HBBP1 GPR34 FAM117A SESN3 ENPP2 VSIG4 TSC22D4 ABHD15 SOCS1 ANKRD20A8P NR3C1 C14orf132 INKA2 TNS3 SPP1 HBG1 SFXN5 BARD1 UNC119B SMIM3 NPPA
MAGEL2 LRRC1 TMEM45A LAT2 H2AJ C3 FOLR2 APBB1IP RNASEL TSPAN11 SIRPA SEMA5A TENT5A MAP3K1 CSF1R MYOZ2 SKAP2 NID2 ANKRD20A3P TMT1A JAG1 SIPA1 PSMA3-AS1 TLE6 PAM
TRPV2 RORA NTNG1 STARD13 ADORA3 RGS1 LOC100128239 PBXIP1 MTMR11 FAM222A FCGR1A PREX1 PPP1R3D ZWINT ANKRD20A9P SS18 ZEB1 TP53I13 DOCK1 HBG2 PTPRR UTRN FCGR1BP OLIG2 GALT
GASK1B THBS2 TSHZ1 ITGB2 AASS TREM2 CTSK BHLHE41 CCNE1 QPRT NKAPP1 AIF1 LY96 SSPN HBA2 ARHGEF26 H4C8 TPBG SLC4A1 LPAR5 MRPL45P2 COL9A1 PRMT2IP TC2N LPAR1
HBB ADRB2 RXRA TMEM255A CDC14A PEG10 ITGB5 HAVCR2 SLC2A4RG GYPA TYROBP SLC25A37 LY86 TMC8 BBX S100A8 C5orf34 CDKN2C L3MBTL1 CARD17P SMOC2 LHFPL3 COL11A1 CARMIL1 KRR1
FCGR3A APOE CX3CR1 ADAMTS4 PHGDH B3GLCT CD74 IRAG1 SLC35G2 POLD4 PIP5K1B LMO2 SLC12A4 CMTM5 P2RY12 STK17B SPATA13 TGIF1 PLOD2 HAPLN1 CDC25C PCDH20 BST2 PDLIM5 POLR3B
PTAR1 ANKRD20A12P BTG1 SLC17A8 CCDC134 SUSD3 ALPL TRIL HCG9 ANKRD20A11P POU2F1 PHLPP1 DNAH11 PZP CASP7 RANBP17 ECHDC2 HBE1 LAMC2 FLNC RGS16 NKAIN3 NAT1 KIF1C NPTX1
MNDA SUCNR1 RAPGEF6 DAPK2 FOXO1 JUNB HBA1 CDCA2 FCGR2A PDK4 HCLS1 ADAMTS5 VAV1 VWA5A GJA1 BUB1B LOC730101 PLD1 ELN ANGPT2 PARP4 SEMA6A CDCA7 LONRF3 H3-5
PDE11A BIRC3 NINJ1 BLM GMFG ANOS1 B2M INPP4B MCM10 CCNJL CIT VAV3 PHLDB2 FOS RGS10 LGALS7 PYCARD SLC7A8 SLC16A12 TBL1Y NTNG2 LPCAT2 PARD3B RASSF8 SLC2A5
RASGRP1 MT2A SECTM1 SASH1 ANGPTL2 NXNL1 CRNDE PLAAT4 CALCRL EEPD1 THSD4 OMG PLCB4 LAPTM5 MFGE8 SGCE NR2F2 CA14 ERBB2 KANSL1-AS1 FAM89A TBC1D8B PDZRN4 C1QB ZNF788P
KCNQ1 SERPINF1 SPACDR TBL1X FPR1 NPEPL1 TGIF2 TK1 CNN2 GNG11 VAMP8 C1QC KLF9 HBZ EFHC2 CREBL2 ALAS2 KCNJ5 HSD3B7 MAP3K20 MCM3 CASP1 IFI44L QKI GSTO2
DHRS9 GRM8 ADAP2 FYB1 SPARC IFI27L2 ZFP36L1 AXL HLA-DRA HSPA2 CDC26 HS2ST1 PBX3 SOX2 CCDC160 LAMC3 LRP10 HIP1 CBX5 METRN LGALS7B PSMB8 HTR2A STX16 RIN2
TCF7L2 KCTD9P6 LACTB2 ANXA5 HEXIM1 OLR1 ISCU LHX8 LOC441204 NMI POM121L12 NKAIN4 CCDC152 CTNNB1 C3orf70 IGSF1 ZFHX4 SCARF1 TST PLAG1 KCNN3 PTGFR APOBEC3C TMBIM1 H3C2
COL20A1 LTC4S SCRG1 SOX8 GIMAP7 MERTK PKN2 MYO1B LOC149351 ALK PXDC1 BCHE TTC32 ATP2B4 H19 FAM120A EEF1E1 CYBA LEPROT IL3RA ADAMTS18 TPP1 CRABP1 KLF12 MARVELD2
NF1 KLF15 FCGRT GSN C11orf96 NCR2 LCP1 SYK IGSF5 SAMD4A PLAAT3 PDE8B ESPL1 OR1E1 TRPS1 CAPG STAT6 SLC9A9 DNMT3A CHCHD7 NUPR1 POC1B MAGEA1 SLC25A18 SUCLG2
RAB34 ABTB3 ZCCHC24 PLEKHF1 ZKSCAN8P1 LPAR4 S100B CYBB IL17RA MGST1 MDFI DLK1 RAD54L PLCG2 SEMA3D ACSF2 SMIM10 EFEMP1 CSPG4 LINC00260 H3C13 TCEA3 LAMA4 LINC03124 CLDN10
TJP1 ZFHX2 LOC646127 EDNRB SFRP2 SYNE3 DEXI IGFBP7 TNFRSF1A GRAMD1C MTFP1 ASB2 FAM181A MTND4P12 CAMK2D CDK1 NDUFA7 NPAS3 OTUD6A ATAD2 KLHL13 TLR2 PTN PMP2 HEPH
HES1 GSG1L TNS1 ALOX5AP QTRT2 GLI1 C1orf162 ATP1A2 ITGA2B RHBDL3 DHRS3 S100A11 BMP7 ELMOD2 ARNT2 KRTAP25-1 KCTD8 CFH OVOS1P ASPM DARS1 ZFYVE16 PARP9 LOC100131294 IMPACT
RUNX1 CIMIP1 HAR1A EYA2 IQGAP2 HOATZ PTPRM CCDC148 C5orf58 PPARGC1A SLC13A5 VMA21 RDX ICAM3 CALHM2 PTTG1 CIAO2A COL8A2 FOXC1 CLMB MT1E PTTG2 IL18BP MTARC2 LUZP1
RAB13 DOCK8 LURAP1L EFNA4 SIPA1L2 BDH2 ANP32B LYPLAL1
